Organism: Danio rerio
Source: Gene Ontology annotations
Aspect: biological process
Evidence codes: IBA biological aspect of ancestor; IEA electronic annotation; ISS sequence or structural similarity

Genes annotated directly (5):
- clasp2 (cytoplasmic linker associated protein 2): involved in, ISS
- haus2 (HAUS augmin like complex subunit 2): involved in, IEA
- haus3 (HAUS augmin like complex subunit 3): involved in, IBA
- sdccag8 (SHH signaling and ciliogenesis regulator sdccag8): involved in, IBA
- stil (STIL centriolar assembly protein): involved in, IBA

Further genes annotated to more specific terms (28):
- dzip1 (DAZ interacting zinc finger protein 1)
- rttn (rotatin)
- cep135 (centrosomal protein 135)
- cep63 (centrosomal protein 63)
- haus6 (HAUS augmin like complex subunit 6)
- si:dkey-243i1.1 (si:dkey-243i1.1)
- haus1 (HAUS augmin like complex subunit 1)
- ndel1a (nudE neurodevelopment protein 1-like 1a)
- cdk5rap2 (CDK5 regulatory subunit associated protein 2)
- cep192 (centrosomal protein 192)
- si:ch211-13f8.1 (si:ch211-13f8.1)
- chordc1b (cysteine and histidine rich domain containing 1b)
- sass6 (SAS-6 centriolar assembly protein)
- cetn2 (centrin 2)
- haus4 (HAUS augmin like complex subunit 4)
- ccdc61 (coiled-coil domain containing 61)
- si:ch73-95l15.5 (si:ch73-95l15.5)
- si:ch211-140l13.3 (si:ch211-140l13.3)
- cp110 (centriolar coiled-coil protein 110)
- si:dkey-121a11.3 (si:dkey-121a11.3)
- poc1b (POC1 centriolar protein B)
- plk4 (polo-like kinase 4 (Drosophila))
- cetn4 (centrin 4)
- pde4dip (phosphodiesterase 4D interacting protein)
- ndel1b (nudE neurodevelopment protein 1-like 1b)
- cntrob (centrobin, centriole duplication and spindle assembly protein)
- rbm14b (RNA binding motif protein 14b)
- usp33 (ubiquitin specific peptidase 33)

GO term: microtubule organizing center organization
A process that is carried out at the cellular level which results in the assembly, arrangement of constituent parts, or disassembly of a microtubule organizing center, a structure from which microtubules grow.
Identifier: GO:0031023
Synonyms: microtubule organising center organisation
Parent terms: is a microtubule-based process; is a cellular component organization; part of microtubule cytoskeleton organization
Child terms with annotated genes: centrosome cycle (27); ciliary basal body organization (2); centriole assembly (14)
